# Familial Hypophosphatemia

Organism: Homo sapiens
Source: Rat Genome Database disease ontology annotations
Evidence codes: IAGP association of genotype and phenotype

An inherited condition of abnormally low serum levels of PHOSPHATES (below 1 mg/liter) which can occur in a number of genetic diseases with defective reabsorption of inorganic phosphorus by the PROXIMAL RENAL TUBULES. This leads to phosphaturia, HYPOPHOSPHATEMIA, and disturbances of cellular and organ functions such as those in X-LINKED HYPOPHOSPHATEMIC RICKETS; OSTEOMALACIA; and FANCONI SYNDROME.

Genes annotated directly (3):
- CLCN5 (Cl-/H+ antiporter 5): IAGP from ClinVar
- GATM (glycine amidinotransferase): IAGP from ClinVar PMID:25741868
- WDR72 (WD repeat domain 72): IAGP from ClinVar PMID:19853237

Further genes annotated to more specific terms (10):
BGLAP DMP1 ENPP1 FAM20C FGF23 PHEX PTH SLC34A1 SLC34A3 VDR

Identifier: DOID:9007740
Synonyms: Familial Hypophosphatemias; Hyperphosphaturia; Phosphate Diabetes; Phosphaturia
Parent terms: is a hypophosphatemia; is a renal tubular transport disease; is a metal metabolism disorder
Child terms with annotated genes: Familial Hypophosphatemic Rickets (11)
